Esrrb (estrogen related receptor, beta) (part 2 of 4)
Mus musculus, TFLink, small- and large-scale evidence

Targets, continued:
Dusp19, Dusp2, Dusp22, Dusp28, Dusp3, Dusp5, Dusp6, Dusp8, Dusp9, Dut, Dux, Duxbl1, Duxf3, Dvl1, Dvl3, Dxo, Dync1h1, Dync1i1, Dync1i2, Dync2i1, Dync2li1, Dynll1, Dynlrb1, Dynlrb2, Dynlt1,
Dynlt2b, Dynlt4, Dyrk1a, Dyrk1b, Dyrk2, Dyrk3, Dysf, Dzank1, Dzip1, Dzip1l, E030030I06Rik, E130208F15Rik, E230025N22Rik, E2f1, E2f2, E2f3, E2f5, E2f6, Eaf2, Eapp, Ebag9, Ebf1, Ebf2, Ebf4, Ebi3,
Ebna1bp2, Ebp, Ebpl, Ecd, Ece1, Ece2, Ecel1, Ech1, Echdc1, Echdc2, Echdc3, Echs1, Eci1, Eci2, Eci3, Ecm1, Ecscr, Ect2, Ect2l, Eda, Edc4, Eddm13, Edem1, Edf1, Edn1,
Edn2, Edn3, Ednra, Ednrb, Edrf1, Eea1, Eed, Eef1a1, Eef1akmt2, Eef1akmt4, Eef1b2, Eef1d, Eef1g, Eef2, Eef2k, Eef2kmt, Eefsec, Eeig1, Eeig2, Efcab10, Efcab11, Efcab12, Efcab14, Efcab3, Efcab7,
Efcc1, Efemp1, Efemp2, Efhc1, Efhc2, Efhd1, Efhd2, Efna1, Efna2, Efna4, Efnb2, Efnb3, Efr3a, Efs, Eftud2, Egfem1, Egfl6, Egfr, Egln2, Egr1, Egr2, Egr3, Ehbp1, Ehd1, Ehd2,
Ehd3, Ehf, Ehhadh, Ehmt1, Ehmt2, Ei24, Eid2, Eid2b, Eif1, Eif1ad, Eif1b, Eif2a, Eif2ak1, Eif2ak2, Eif2ak3, Eif2ak4, Eif2b1, Eif2b2, Eif2b4, Eif2b5, Eif2s1, Eif2s2, Eif2s3x, Eif3a, Eif3b,
Eif3d, Eif3f, Eif3g, Eif3j2, Eif3l, Eif3m, Eif4a1, Eif4a2, Eif4e, Eif4e1b, Eif4e2, Eif4ebp1, Eif4ebp3, Eif4enif1, Eif4g1, Eif4g2, Eif4g3, Eif4h, Eif5, Eif5a, Eif5a2, Eif5b, Eif6, Elane, Elapor1,
Elapor2, Elavl2, Elavl4, Elf1, Elf2, Elf3, Elf4, Elfn1, Elk1, Elk4, Ell2, Ell3, Elmo2, Elmod2, Elmod3, Eln, Elobl, Elof1, Elovl1, Elovl2, Elovl5, Elovl6, Elovl7, Elp1, Elp2,
Elp4, Elp5, Emc1, Emc10, Emc2, Emc3, Emc4, Emc6, Emc7, Emc8, Emc9, Emd, Eme1, Eme2, Emg1, Emid1, Emilin1, Emilin2, Eml2, Eml3, Eml4, Emp1, Emp2, Emp3, Emsy,
Emx1, Emx2, En1, Enah, Endod1, Endog, Endov, Eng, Engase, Enho, Enkd1, Eno1, Eno2, Eno3, Eno4, Enpp2, Enpp4, Entpd1, Entpd3, Entpd5, Entpd6, Entpd7, Entrep1, Entrep2, Entrep3,
Eogt, Ep300, Epas1, Epb41, Epb41l1, Epb41l2, Epb41l3, Epb41l4a, Epb41l4b, Epb41l5, Epc1, Epdr1, Epg5, Epha10, Epha2, Epha4, Epha7, Ephb3, Ephb4, Ephb6, Ephx2, Ephx3, Ephx4, Epn1, Epn2,
Epn3, Epo, Eprs1, Eps15, Eps15l1, Eps8l1, Eral1, Erap1, Eras, Erbb3, Erbin, Erc2, Ercc1, Ercc2, Ercc3, Ercc4, Ercc5, Ercc6l2, Ercc8, Erfe, Erg, Erg28, Ergic1, Ergic2, Ergic3,
Eri2, Eri3, Erich1, Erich2, Erlec1, Erlin1, Erln, Ermp1, Ern1, Ero1a, Erp29, Erp44, Errfi1, Esam, Esco1, Esco2, Esf1, Espl1, Espn, Esr2, Esrp1, Esrp2, Esrra, Esrrb, Esrrg,
Esyt1, Esyt2, Esyt3, Etd, Etf1, Etfa, Etfb, Etfbkmt, Etfdh, Etfrf1, Etl4, Etnk1, Etnk2, Etnppl, Ets1, Ets2, Etv1, Etv4, Etv5, Etv6, Eva1a, Eva1b, Evc, Evc2, Evi2b,
Evi5, Evi5l, Evl, Evx1, Ewsr1, Exd1, Exo1, Exo5, Exoc1, Exoc2, Exoc3, Exoc3l, Exoc4, Exoc5, Exoc6, Exoc7, Exosc10, Exosc2, Exosc3, Exosc4, Exosc7, Exosc8, Exph5, Ext1, Ext2,
Extl2, Extl3, Eya1, Eya2, Eya3, Eya4, Ezh1, Ezh2, Ezhip, Ezr, F11r, F2r, F2rl1, F3, F5, F8, F8a, F930017D23Rik, Fa2h, Faah, Faap20, Fabp12, Fabp3, Fabp5, Fadd,
Fads1, Fads6, Faf1, Fah, Fahd1, Fahd2a, Faim, Fam107b, Fam110a, Fam110b, Fam110c, Fam110d, Fam111a, Fam114a1, Fam114a2, Fam120a, Fam120b, Fam131b, Fam131c, Fam135a, Fam13a, Fam13b, Fam13c, Fam149b, Fam151a,
Fam151b, Fam161a, Fam161b, Fam162a, Fam167a, Fam168b, Fam169a, Fam169b, Fam170b, Fam171a1, Fam171a2, Fam171b, Fam174c, Fam178b, Fam181a, Fam181b, Fam184a, Fam184b, Fam185a, Fam186a, Fam187a, Fam193a, Fam193b, Fam199x, Fam20a,
Fam20b, Fam216a, Fam219a, Fam219b, Fam220a, Fam227a, Fam228b, Fam229b, Fam234a, Fam234b, Fam241b, Fam24a, Fam25a, Fam32a, Fam3a, Fam3c, Fam43a, Fam43b, Fam50b, Fam53a, Fam53b, Fam72a, Fam76b, Fam78a, Fam81a,
Fam89b, Fam8a1, Fam90a1a, Fam90a1b, Fam91a1, Fam98a, Fam98b, Fam98c, Fanca, Fancc, Fancd2, Fancd2os, Fance, Fancf, Fancg, Fanci, Fancl, Fancm, Fank1, Far1, Far2, Farp1, Farp2, Fars2, Farsb,
Fas, Fasn, Fastk, Fastkd1, Fastkd2, Fastkd5, Fat1, Fat2, Faxc, Fbf1, Fblim1, Fbln7, Fbp2, Fbrsl1, Fbxl12, Fbxl13, Fbxl14, Fbxl15, Fbxl18, Fbxl19, Fbxl2, Fbxl20, Fbxl21, Fbxl3, Fbxl4,
Fbxl5, Fbxl7, Fbxl8, Fbxo11, Fbxo15, Fbxo17, Fbxo2, Fbxo21, Fbxo22, Fbxo24, Fbxo25, Fbxo27, Fbxo3, Fbxo30, Fbxo31, Fbxo33, Fbxo34, Fbxo36, Fbxo38, Fbxo39, Fbxo40, Fbxo44, Fbxo45, Fbxo46, Fbxo48,
Fbxo5, Fbxo6, Fbxo9, Fbxw10, Fbxw11, Fbxw13, Fbxw27, Fbxw4, Fbxw5, Fbxw7, Fcf1, Fcgr3, Fcho1, Fcho2, Fchsd1, Fchsd2, Fcna, Fcor, Fcrl6, Fcrla, Fcsk, Fdps, Fdx1, Fdx2, Fdxacb1,
Fdxr, Fem1a, Fem1al, Fem1b, Fen1, Fer1l4, Ferry3, Fetub, Fez1, Fez2, Fezf1, Ffar2, Ffar3, Ffar4, Fgd1, Fgd2, Fgd4, Fgd5, Fgd6, Fgf1, Fgf16, Fgf2, Fgf3, Fgf4, Fgf9,
Fgfbp1, Fgfr1, Fgfr1op2, Fgfr2, Fgfr3, Fgfr4, Fgfrl1, Fggy, Fh1, Fhad1, Fhdc1, Fhip1b, Fhip2b, Fhit, Fhl1, Fhl2, Fhl3, Fhl4, Fhod1, Fhod3, Fibp, Ficd, Fig4, Fign, Fignl1,
Filip1, Filip1l, Fimp1, Fip1l1, Fis1, Fitm2, Fkbp10, Fkbp11, Fkbp14, Fkbp15, Fkbp1a, Fkbp1b, Fkbp2, Fkbp3, Fkbp4, Fkbp5, Fkbp6, Fkbp8, Fkbp9, Fkrp, Fktn, Flad1, Flcn, Flii, Flna,
Flnb, Flot1, Flrt2, Flrt3, Flt3, Flt4, Flvcr1, Flvcr2, Flywch1, Fmc1, Fmn1, Fmn2, Fmnl1, Fmnl3, Fmo1, Fmr1, Fmr1nb, Fn1, Fnbp1l, Fnbp4, Fndc1, Fndc10, Fndc3a, Fndc3b, Fndc7,
Fnip2, Fnta, Fntb, Folh1, Folr1, Fos, Fosb, Fosl1, Fosl2, Foxa1, Foxa2, Foxb1, Foxc1, Foxd1, Foxd2, Foxe3, Foxf2, Foxh1, Foxi2, Foxi3, Foxj1, Foxj3, Foxk1, Foxk2, Foxl3,
Foxm1, Foxn2, Foxn3, Foxn4, Foxo3, Foxo4, Foxo6, Foxp1, Foxp4, Foxr1, Foxr2, Foxred1, Foxred2, Fpgs, Fpgt, Fra10ac1, Fras1, Frat1, Frat2, Frem1, Frem2, Frg2f1, Frmd4a, Frmd4b, Frmd5,
Frmd6, Frmd8, Frmpd1, Frrs1, Frrs1l, Frs3, Fry, Fryl, Frzb, Fsbp, Fscn1, Fscn2, Fscn3, Fsd1l, Fsip2l, Fst, Fstl1, Fstl3, Fth1, Ftl1, Fto, Ftsj1, Fubp1, Fubp3, Fuca1,
Fuca2, Fundc1, Fuom, Furin, Fus, Fut10, Fut8, Fut9, Fuz, Fxr1, Fxr2, Fxyd1, Fxyd2, Fxyd3, Fxyd4, Fxyd5, Fxyd6, Fyb1, Fyb2, Fyco1, Fyn, Fyttd1, Fzd1, Fzd10, Fzd2,
Fzd4, Fzd5, Fzd6, Fzd7, Fzd8, Fzr1, G0s2, G2e3, G3bp1, G430049J08Rik, G430095P16Rik, G6pc2, G6pc3, G6pdx, Gab1, Gab2, Gabarap, Gabarapl1, Gabarapl2, Gabbr1, Gabbr2, Gabpa, Gabpb2, Gabrb2, Gabrg1,
Gabrr2, Gad1, Gad2, Gadd45b, Gadd45g, Gadd45gip1, Gal3st1, Gal3st4, Galc, Gale, Galnt10, Galnt11, Galnt14, Galnt15, Galnt16, Galnt18, Galnt2, Galnt4, Galnt6, Galnt7, Galnt9, Galntl5, Galntl6, Galt, Gamt,
Ganab, Ganc, Gap43, Gapdh, Gapdhs, Gapvd1, Gar1, Garem1, Garem2, Garin1a, Garin1b, Garin2, Garin5a, Garnl3, Gars1, Gart, Gas1, Gas2, Gas2l1, Gas2l3, Gas6, Gas7, Gask1a, Gask1b, Gata2,
Gata3, Gata3un, Gata4, Gata6, Gatad1, Gatad2a, Gatb, Gatc, Gatd1, Gatd3a, Gba1, Gba2, Gbe1, Gbf1, Gbp5, Gbp8, Gbx2, Gca, Gcc1, Gcc2, Gcdh, Gch1, Gchfr, Gck, Gcn1,
Gcnt1, Gcnt2, Gcnt4, Gcnt7, Gcsh, Gda, Gdap1, Gdap1l1, Gdap2, Gde1, Gdf11, Gdf15, Gdf3, Gdf6, Gdf7, Gdf9, Gdi1, Gdi2, Gdpd1, Gdpd2, Gdpd5, Gemin4, Gemin5, Gemin6, Gemin7,
Gemin8, Gen1, Get1, Get3, Get4, Gfap, Gfer, Gfm1, Gfm2, Gfod1, Gfpt1, Gfpt2, Gfra1, Gfra2, Gfra4, Gfus, Gga1, Gga2, Gga3, Ggact, Ggn, Ggnbp1, Ggnbp2, Ggps1, Ggt1,
Ggt6, Ggt7, Ggta1, Ghdc, Ghitm, Ghr, Ghsr, Gid4, Gid8, Gigyf1, Gigyf2, Gimap9, Gin1, Ginm1, Gins1, Gins2, Gins3, Gipc1, Gipc2, Gipr, Git1, Git2, Gja6, Gja8, Gjb1,
Gjb3, Gjb4, Gjb5, Gjb6, Gjc1, Gjc2, Gk, Gk5, Gkap1, Glb1, Glb1l, Glcci1, Glce, Gle1, Glg1, Gli1, Glipr1, Glis2, Glis3, Glmn, Glmp, Glod4, Glp1r, Glra2, Glrb,
Glrx, Glrx2, Glrx3, Glrx5, Gls, Gls2, Glt1d1, Glt28d2, Glt6d2, Glt8d1, Gltd3, Gltpd2, Glud1, Glul, Glyctk, Glyr1, Gm10160, Gm10190, Gm10203, Gm10295, Gm10308, Gm10337, Gm10382, Gm10406, Gm10447,
Gm10549, Gm10643, Gm10699, Gm10715, Gm10717, Gm10718, Gm10719, Gm10720, Gm10721, Gm10722, Gm10762, Gm10775, Gm10778, Gm10782, Gm10801, Gm10837, Gm10912, Gm10941, Gm10959, Gm10961, Gm10964, Gm10974, Gm11060, Gm11077, Gm11099,
Gm11149, Gm11168, Gm11172, Gm11175, Gm11214, Gm11627, Gm11992, Gm12117, Gm12185, Gm13283, Gm13889, Gm14322, Gm14325, Gm14326, Gm14393, Gm14399, Gm14401, Gm14403, Gm14418, Gm14443, Gm15217, Gm15517, Gm16223, Gm16253, Gm17409,
Gm17535, Gm19426, Gm1979, Gm20390, Gm20403, Gm20422, Gm20449, Gm20458, Gm20479, Gm20481, Gm20503, Gm20509, Gm20604, Gm20661, Gm20662, Gm20695, Gm20708, Gm20715, Gm21411, Gm21738, Gm21915, Gm21976, Gm21981, Gm21985, Gm2381,
Gm26938, Gm26965, Gm27021, Gm27029, Gm28036, Gm28038, Gm28041, Gm28043, Gm28051, Gm28557, Gm28778, Gm29427, Gm2a, Gm3248, Gm3336, Gm3468, Gm3604, Gm3646, Gm37240, Gm3727, Gm37988, Gm42674, Gm42878, Gm42957, Gm43191,
Gm43720, Gm4707, Gm4792, Gm4861, Gm4922, Gm49342, Gm49486, Gm5134, Gm5148, Gm527, Gm5444, Gm5447, Gm5475, Gm5617, Gm5627, Gm6034, Gm6871, Gm6899, Gm7008, Gm7945, Gm8113, Gm8127, Gm8206, Gm826, Gm867,
Gm9602, Gm973, Gm9776, Gm9817, Gm9903, Gm9922, Gm9925, Gm9936, Gm9945, Gm9949, Gm9955, Gm9958, Gmcl1, Gmds, Gmeb1, Gmeb2, Gmfb, Gmfg, Gmip, Gmnn, Gmppa, Gna11, Gna12, Gna13, Gna15,
Gnai1, Gnai2, Gnal, Gnaq, Gnat2, Gnb1, Gnb1l, Gnb2, Gne, Gng10, Gng12, Gng3, Gng5, Gng8, Gngt2, Gnl1, Gnl3, Gnl3l, Gnmt, Gnpat, Gnpda1, Gnptab, Gns, Golga1, Golga3,
Golga4, Golga5, Golm1, Golm2, Gon7, Gopc, Gorab, Gorasp1, Gorasp2, Gosr1, Got1, Got2, Gp1bb, Gpa33, Gpaa1, Gpam, Gpank1, Gpat3, Gpat4, Gpatch11, Gpatch2, Gpatch2l, Gpatch4, Gpbp1l1, Gpc1,
Gpc2, Gpc6, Gpcpd1, Gpd1, Gpd1l, Gpd2, Gpha2, Gphn, Gpi1, Gpld1, Gpn1, Gpn2, Gpn3, Gpnmb, Gpr101, Gpr108, Gpr12, Gpr132, Gpr137, Gpr137c, Gpr139, Gpr141, Gpr143, Gpr146, Gpr153,
Gpr155, Gpr158, Gpr15lg, Gpr160, Gpr161, Gpr180, Gpr19, Gpr20, Gpr21, Gpr3, Gpr35, Gpr4, Gpr45, Gpr63, Gpr68, Gpr82, Gprasp1, Gprc5a, Gprin2, Gps1, Gpsm1, Gpsm2, Gpsm3, Gpt, Gpt2,
Gpx1, Gpx2, Gpx4, Gpx6, Gpx7, Gpx8, Gramd1a, Gramd1b, Gramd2a, Gramd4, Grap2, Grb10, Grb14, Grb2, Grb7, Grcc10, Greb1, Greb1l, Grep1, Grhl1, Grhl2, Grhpr, Grid2, Grid2ip, Grifin,
Grik3, Grin1, Grin2a, Grin2c, Grip1, Gripap1, Grk2, Grk3, Grk4, Grk5, Grk6, Grm1, Grm2, Grm3, Grm8, Grn, Grpel2, Grsf1, Grwd1, Gsap, Gsc, Gsdmd, Gse1, Gsg1, Gsk3a,
Gsk3b, Gspt1, Gsr, Gss, Gsta3, Gsta4, Gsta5, Gstcd, Gstk1, Gstm1, Gstm4, Gstm7, Gsto1, Gsto2, Gstp1, Gstp2, Gstp3, Gstt1, Gstz1, Gsx1, Gsx2, Gtf2a1, Gtf2a1l, Gtf2b, Gtf2e1,
Gtf2e2, Gtf2f2, Gtf2h1, Gtf2h2, Gtf2h3, Gtf2h4, Gtf2h5, Gtf2i, Gtf2ird1, Gtf2ird2, Gtf3a, Gtf3c3, Gtf3c4, Gtf3c5, Gtf3c6, Gtpbp10, Gtpbp2, Gtpbp3, Gtpbp4, Gtpbp6, Gtpbp8, Gtse1, Gtsf1, Gtsf1l, Guca1a,
Guca2a, Guca2b, Gucd1, Gucy1a2, Gucy1b2, Guf1, Guk1, Gulo, Gulp1, Gusb, Gxylt2, Gyg1, Gypa, Gys1, Gzf1, Gzmm, H13, H1f0, H1f2, H1f3, H1f4, H1f5, H1f8, H2-DMa, H2-K1,
H2-M11, H2-M3, H2-M5, H2-Q1, H2-Q4, H2-Q7, H2-T10, H2-T13, H2-T22, H2-T24, H2-T3, H2ac1, H2ac11, H2ac12, H2ac13, H2ac15, H2ac20, H2ac21, H2ac22, H2ac23, H2ac25, H2ac4, H2ac6, H2ac7, H2ac8,
H2aj, H2ax, H2az1, H2bc1, H2bc12, H2bc14, H2bc18, H2bc21, H2bc22, H2bc27, H2bc4, H2bc7, H2bc9, H2bl1, H3-3a, H3c1, H3c2, H4c1, H60b, H6pd, Habp4, Hacd1, Hacd2, Hacd3, Hacd4,
Hacl1, Hacl2, Hadh, Hadha, Hadhb, Hagh, Haghl, Hapln1, Hars2, Has2, Has3, Haspin, Hat1, Haus1, Haus2, Haus3, Haus4, Haus6, Haus8, Havcr2, Hax1, Hbegf, Hbp1, Hc, Hccs,
Hcfc1, Hcfc1r1, Hcfc2, Hck, Hcls1, Hcn1, Hcn2, Hcn3, Hcrtr1, Hcrtr2, Hcst, Hdac1, Hdac11, Hdac4, Hdac5, Hdac6, Hdac7, Hdac8, Hdac9, Hdc, Hddc2, Hddc3, Hdgf, Hdgfl2, Hdgfl3,
Hdhd2, Hdhd3, Hdhd5, Hdlbp, Heatr3, Heatr5a, Heatr5b, Hebp1, Hebp2, Heca, Hectd1, Hectd2, Hectd4, Hecw2, Heg1, Helb, Hells, Helq, Helz, Helz2, Hemgn, Hemk1, Hemk2, Herc1, Herc2,
Herc3, Herc6, Herpud1, Herpud2, Hes1, Hes2, Hes3, Hes6, Hes7, Hexa, Hexb, Hexd, Hexim1, Hexim2, Hey2, Heyl, Hgh1, Hgs, Hgsnat, Hhat, Hhex, Hhipl1, Hhipl2, Hhla1, Hibadh,
Hibch, Hic1, Hic2, Hid1, Hif1an, Hif3a, Higd1a, Higd2a, Hikeshi, Hilpda, Hinfp, Hint1, Hint2, Hint3, Hip1, Hipk2, Hipk3, Hipk4, Hira, Hirip3, Hist1h2ap, Hivep1, Hivep2, Hivep3, Hjurp,
Hk1, Hk2, Hlf, Hltf, Hmbox1, Hmbs, Hmces, Hmcn1, Hmcn2, Hmg20a, Hmg20b, Hmga1, Hmgb1, Hmgb3, Hmgcr, Hmgcs1, Hmgn1, Hmgn2, Hmgn5, Hmgxb3, Hmgxb4, Hmmr, Hmox1, Hnf1a, Hnf1b,
Hnrnpa0, Hnrnpa1, Hnrnpa3, Hnrnpab, Hnrnpc, Hnrnpd, Hnrnpdl, Hnrnph1, Hnrnph3, Hnrnpk, Hnrnpl, Hnrnpll, Hnrnpm, Hnrnpr, Hnrnpu, Hnrnpul1, Homer1, Homer2, Homer3, Homez, Hook1, Hook2, Hook3, Hopx, Hormad1,
Hormad2, Hoxa10, Hoxa11, Hoxa3, Hoxa4, Hoxa5, Hoxa7, Hoxb1, Hoxb2, Hoxb3, Hoxb4, Hoxb6, Hoxb7, Hoxc10, Hoxc13, Hoxc5, Hoxc8, Hoxd10, Hoxd12, Hoxd8, Hoxd9, Hp1bp3, Hpca, Hpcal4, Hpd,
Hpdl, Hpf1, Hpgd, Hpn, Hps1, Hps3, Hps4, Hps5, Hps6, Hpse, Hr, Hras, Hrct1, Hrh2, Hrh3, Hrob, Hs1bp3, Hs3st1, Hs3st3a1, Hs3st3b1, Hs6st1, Hscb, Hsd11b1, Hsd11b2, Hsd17b10,
Hsd17b11, Hsd17b14, Hsd17b4, Hsd17b8, Hsd3b7, Hsdl1, Hsdl2, Hsf2, Hsf4, Hsp90aa1, Hsp90ab1, Hsp90b1, Hspa12a, Hspa13, Hspa14, Hspa1a, Hspa1b, Hspa1l, Hspa2, Hspa4, Hspa5, Hspa8, Hspa9, Hspb1, Hspb2,
Hspb6, Hspb7, Hspb8, Hspb9, Hspbap1, Hspbp1, Hspd1, Hspe1, Hsph1, Htatsf1, Htr1b, Htr1d, Htr1f, Htr2b, Htr3b, Htr4, Htr6, Htr7, Htra1, Htra3, Htra4, Hus1, Huwe1, Hvcn1, Hyal1,
Hyal2, Hyal3, Hycc1, Hycc2, Hydin, Hyi, Hykk, Hyls1, Hyou1, Iapp, Iars1, Iba57, Ibtk, Ica1, Icam1, Icam4, Icam5, Ice1, Ice2, Icmt, Id1, Id2, Id3, Ide, Idh1,
Idh3a, Idh3b, Idh3g, Idi1, Idnk, Ido2, Idua, Ier3ip1, Ier5l, Iffo1, Iffo2, Ifi203, Ifi204, Ifi211, Ifi27, Ifi30, Ifi35, Ifi44l, Ifih1, Ifit2, Ifitm1, Ifitm10, Ifitm2, Ifitm3, Ifitm7,
Ifnar1, Ifnar2, Ifngr1, Ifnz, Ifrd1, Ifrd2, Ift122, Ift172, Ift20, Ift22, Ift25, Ift38, Ift46, Ift52, Ift54, Ift56, Ift57, Ift70b, Ift74, Ift80, Ift81, Igdcc3, Igf1, Igf1r, Igf2,
Igf2bp1, Igf2bp2, Igf2bp3, Igfals, Igfbp1, Igfbp2, Igfbp4, Igfbp5, Igfbp7, Ighmbp2, Ighv1-67, Ighv1-69, Ighv3-4, Ighv6-5, Ighv8-2, Ighv8-5, Ighv8-8, Ighv9-1, Ighv9-3, Igkv10-94, Igkv10-95, Iglc1, Igsf1, Igsf23, Igsf3,
Igsf9, Igsf9b, Igtp, Ihh, Ik, Ikbip, Ikbkb, Ikbke, Ikbkg, Ikzf2, Ikzf5, Il10ra, Il10rb, Il11, Il11ra1, Il12a, Il12b, Il13ra2, Il15ra, Il17b, Il17ra, Il17rd, Il18rap, Il1r1, Il1rap,
Il1rapl1, Il1rl2, Il1rn, Il22ra1, Il23r, Il31, Il33, Il34, Il3ra, Il4i1, Il4ra, Il6, Il6ra, Il6st, Ilf2, Ilf3, Ilk, Ilkap, Ilrun, Immp1l, Immp2l, Immt, Imp3, Impa1, Impa2,
Impdh1, Impdh2, Ina, Inafm1, Inafm2, Inava, Inca1, Inf2, Ing1, Ing2, Ing4, Inhca, Ino80b, Ino80c, Ino80d, Ino80e, Inpp1, Inpp4a, Inpp4b, Inpp5a, Inpp5d, Inpp5e, Inpp5j, Inpp5k, Inppl1,
Insc, Insig2, Insl6, Insr, Insrr, Insyn1, Ints1, Ints10, Ints11, Ints13, Ints14, Ints2, Ints3, Ints4, Ints5, Ints6, Ints6l, Ints7, Ints8, Ints9, Intu, Invs, Ip6k1, Ip6k2, Ip6k3,
Ipcef1, Ipmk, Ipo11, Ipo4, Ipo7, Ipo8, Ipo9, Ippk, Iqank1, Iqcb1, Iqcc, Iqce, Iqcg, Iqch, Iqcm, Iqgap3, Iqsec1, Irag2, Irak1, Irak1bp1, Irak2, Irak3, Irak4, Ireb2, Irf1,
Irf2, Irf2bp1, Irf2bpl, Irf3, Irf5, Irf7, Irf8, Irf9, Irgm1, Irgm2, Irgq, Irs1, Irx2, Irx3, Irx4, Irx6, Isca1, Iscu, Isg20, Isl1, Isl2, Islr2, Ism1, Isoc2a, Isoc2b,
Ist1, Isy1, Isyna1, Itfg2, Itga1, Itga10, Itga11, Itga2b, Itga3, Itga4, Itga6, Itga8, Itgal, Itgam, Itgav, Itgax, Itgb1, Itgb1bp1, Itgb1bp2, Itgb3bp, Itgb4, Itgb5, Itgb7, Itgb8, Itgbl1,
Itih2, Itih4, Itih5, Itln1, Itm2b, Itpk1, Itpka, Itpr1, Itpr3, Itprid1, Itprip, Itpripl1, Itpripl2, Itsn1, Itsn2, Ivd, Ivns1abp, Izumo1, Izumo2, Izumo4, Jade1, Jade2, Jag1, Jag2, Jagn1,
Jak1, Jak2, Jak3, Jakmip1, Jakmip3, Jam2, Jarid2, Jdp2, Jhy, Jkamp, Jmjd1c, Jmjd4, Jmjd6, Josd1, Josd2, Jph4, Jpt1, Jpt2, Jrkl, Jtb, Junb, Jund, Jup, Kalrn, Kank1,
Kank2, Kank4, Kansl1, Kansl2, Kansl3, Kars1, Kat14, Kat2a, Kat2b, Kat5, Kat6a, Kat6b, Kat7, Katna1, Katnal1, Katnip, Kazn, Kbtbd11, Kbtbd12, Kbtbd2, Kbtbd4, Kbtbd7, Kcmf1, Kcna1, Kcna2,
Kcna3, Kcna6, Kcna7, Kcnab1, Kcnab3, Kcnb1, Kcnc1, Kcnc2, Kcnc3, Kcnc4, Kcnd2, Kcnd3, Kcne1, Kcne2, Kcnf1, Kcng2, Kcng4, Kcnh1, Kcnh2, Kcnh3, Kcnh4, Kcnh5, Kcnh6, Kcnh7, Kcnip1,
Kcnip2, Kcnip3, Kcnip4, Kcnj11, Kcnj13, Kcnj16, Kcnj3, Kcnj4, Kcnj6, Kcnj8, Kcnk12, Kcnk13, Kcnk3, Kcnk6, Kcnma1, Kcnmb2, Kcnn1, Kcnn2, Kcnq2, Kcnq3, Kcnq4, Kcns3, Kcnt1, Kcnt2, Kcnu1,
Kcp, Kctd1, Kctd10, Kctd11, Kctd13, Kctd15, Kctd17, Kctd18, Kctd19, Kctd2, Kctd20, Kctd21, Kctd4, Kctd5, Kdelr1, Kdelr2, Kdelr3, Kdf1, Kdg4, Kdm1a, Kdm1b, Kdm2b, Kdm3a, Kdm4a, Kdm4c,
Kdm4d, Kdm5a, Kdm5b, Kdm5c, Kdm6a, Kdm6b, Kdm7a, Keap1, Khdc3, Khdc4, Khdrbs3, Khk, Khnyn, Khsrp, Kiaa0100, Kiaa0895, Kiaa1522, Kidins220, Kif11, Kif13a, Kif15, Kif16b, Kif17, Kif18b, Kif1a,
Kif1b, Kif1c, Kif20a, Kif20b, Kif21a, Kif21b, Kif23, Kif26a, Kif2a, Kif3a, Kif3c, Kif5a, Kif5b, Kif5c, Kif6, Kif9, Kifbp, Kifc1, Kin, Kirrel2, Kirrel3, Kiss1r, Kit, Kiz, Kl,
Klc1, Klc2, Klc4, Klf10, Klf11, Klf13, Klf15, Klf16, Klf3, Klf4, Klf7, Klf8, Klf9, Klhdc10, Klhdc2, Klhdc3, Klhdc4, Klhdc7a, Klhdc8b, Klhl10, Klhl13, Klhl15, Klhl18, Klhl20, Klhl21,
Klhl22, Klhl23, Klhl26, Klhl30, Klhl34, Klhl35, Klhl36, Klhl38, Klhl41, Klhl5, Klhl7, Klhl8, Klk1, Klk10, Klk11, Klk13, Klk1b1, Klk1b22, Klk1b24, Klk1b27, Klk1b5, Klk1b9, Klk8, Klk9, Klra2,
Klrb1a, Klrb1c, Kmt2a, Kmt2b, Kmt2d, Kmt2e, Kmt5a, Kmt5b, Kmt5c, Kng1, Kng2, Knl1, Knstrn, Kntc1, Kplce, Kpna1, Kpna2, Kpna3, Kpna4, Kpna6, Kpna7, Kpnb1, Kptn, Krabd3, Kras,
Kremen1, Kremen2, Kri1, Krit1, Krt12, Krt13, Krt14, Krt18, Krt19, Krt20, Krt222, Krt23, Krt25, Krt39, Krt42, Krt7, Krt79, Krt8, Krt80, Krt83, Krt86, Krt87, Krtap1-5, Krtap12-1, Krtap2-22,
Krtap20-24, Krtap31-3, Krtap5-21, Krtcap3, Krtdap, Ksr1, Kti12, Kxd1, Ky, Kyat1, Kyat3, Kynu, L1cam, L1td1, L2hgdh, L3hypdh, L3mbtl2, L3mbtl3, Lactb2, Lad1, Lag3, Lama1, Lama2, Lama4, Lama5,
Lamb1, Lamb2, Lamc1, Lamc2, Lamc3, Lamp1, Lamp2, Lamp5, Lamtor1, Lamtor2, Lamtor4, Lamtor5, Lancl2, Lap3, Laptm4b, Laptm5, Large1, Large2, Larp1, Larp1b, Larp4, Larp4b, Larp6, Lars1, Lars2,
Las1l, Lasp1, Lats1, Lats2, Lax1, Lbh, Lbr, Lbx1, Lca5, Lca5l, Lck, Lclat1, Lcmt1, Lcmt2, Lcn2, Lcor, Lcorl, Lcp1, Lctl, Ldaf1, Ldb1, Ldha, Ldhb, Ldhd, Ldlr,
Ldlrad2, Ldlrad3, Ldlrad4, Ldlrap1, Lef1, Lefty2, Lekr1, Lemd1, Lemd2, Lemd3, Leng8, Leo1, Lepr, Leprot, Leprotl1, Letm2, Letmd1, Lfng, Lgals1, Lgals12, Lgals3, Lgals4, Lgals7, Lgals8, Lgals9,
Lgalsl, Lgi2, Lgi4, Lgr4, Lgr6, Lhfpl2, Lhfpl3, Lhfpl4, Lhfpl5, Lhfpl6, Lhpp, Lhx1, Lhx2, Lhx3, Lhx4, Lhx5, Lhx9, Lias, Lif, Lifr, Lig1, Lig4, Lim2, Lima1, Limch1,
Limk1, Limk2, Lims1, Lims2, Lin28a, Lin37, Lin52, Lin54, Lin7b, Lin9, Lingo1, Lingo2, Lins1, Lipa, Lipc, Lipe, Lipg, Liph, Litaf, Lix1, Lix1l, Lkaaear1, Llgl1, Llgl2, Llph,
Lman1, Lman2, Lman2l, Lmbr1, Lmbr1l, Lmbrd1, Lmcd1, Lmf1, Lmf2, Lmln, Lmna, Lmnb1, Lmntd1, Lmo1, Lmo2, Lmo3, Lmo4, Lmo7, Lmod1, Lmod3, Lmtk2, Lmtk3, Lnpep, Lnpk, Lnx1,
Lnx2, Lonp2, Lonrf1, Lonrf2, Loxl1, Loxl4, Lpar1, Lpar2, Lpar3, Lpcat2, Lpcat3, Lpcat4, Lpgat1, Lpin1, Lpin2, Lpin3, Lpl, Lpo, Lpp, Lrat, Lrba, Lrch1, Lrcol1, Lrfn1, Lrfn3,
Lrfn4, Lrfn5, Lrguk, Lrif1, Lrig1, Lrig2, Lrig3, Lrit3, Lrmda, Lrp1, Lrp10, Lrp11, Lrp12, Lrp2bp, Lrp5, Lrp8, Lrpap1, Lrpprc, Lrr1, Lrrc1, Lrrc14, Lrrc15, Lrrc2, Lrrc24, Lrrc27,
Lrrc28, Lrrc3, Lrrc31, Lrrc32, Lrrc34, Lrrc37, Lrrc3c, Lrrc4, Lrrc40, Lrrc41, Lrrc42, Lrrc46, Lrrc49, Lrrc4b, Lrrc52, Lrrc56, Lrrc57, Lrrc59, Lrrc61, Lrrc7, Lrrc71, Lrrc72, Lrrc74b, Lrrc75a, Lrrc75b,
Lrrc78, Lrrc8a, Lrrc8b, Lrrc8d, Lrrc8e, Lrrc9, Lrrfip1, Lrrfip2, Lrriq1, Lrriq3, Lrriq4, Lrrk1, Lrrk2, Lrrn1, Lrrn4, Lrrtm3, Lrsam1, Lrwd1, Lsamp, Lsg1, Lsm10, Lsm11, Lsm14b, Lsm2, Lsm4,
Lsm5, Lsm7, Lsm8, Lsp1, Lsr, Lss, Lst1, Ltbp1, Ltbp2, Ltbp4, Ltbr, LTO1, Luc7l, Luc7l2, Luc7l3, Lurap1, Lurap1l, Luzp1, Lxn, Ly6e, Ly6g2, Ly6g6c, Ly6g6e, Ly6g6f, Ly6k,
Ly75, Ly86, Ly96, Lyar, Lyg1, Lyn, Lypd1, Lypd5, Lypla1, Lypla2, Lyrm1, Lyrm2, Lyrm4, Lyrm7, Lyrm9, Lyset, Lysmd1, Lysmd2, Lysmd3, Lyzl1, Lyzl6, Lzic, Lztfl1, Lztr1, Lzts1,
Lzts2, Lzts3, M1ap, M6pr, Mab21l3, Macf1, Macir, Maco1, Macrod2, Macroh2a1, Macroh2a2, Mad1l1, Mad2l1, Mad2l1bp, Mad2l2, Madcam1, Madd, Maea, Mael, Maf, Maff, Mafg, Mafk, Mag, Mageb16,
Mageb3, Maged1, Maged2, Magi1, Magi2, Magi3, Magohb, Magt1, Maip1, Mak, Mal, Mal2, Mall, Malsu1, Malt1, Mamdc4, Maml1, Maml2, Mamstr, Man1a, Man1a2, Man1b1, Man1c1, Man2a2, Man2b1,
Man2c1, Manba, Manbal, Manea, Maneal, Manf, Mansc1, Maob, Map1a, Map1b, Map1lc3b, Map1s, Map2, Map2k1, Map2k2, Map2k3, Map2k4, Map2k5, Map2k6, Map2k7, Map3k1, Map3k10, Map3k11, Map3k12, Map3k14,
Map3k15, Map3k2, Map3k20, Map3k21, Map3k4, Map3k5, Map3k7, Map3k8, Map3k9, Map4, Map4k2, Map4k3, Map4k4, Map4k5, Map6, Map6d1, Map7, Map7d1, Map7d2, Map9, Mapda, Mapk1, Mapk10, Mapk11, Mapk12,
Mapk14, Mapk1ip1, Mapk3, Mapk4, Mapk6, Mapk7, Mapk8, Mapk8ip1, Mapk8ip2, Mapk8ip3, Mapk9, Mapkap1, Mapkapk2, Mapkapk3, Mapkapk5, Mapkbp1, Mapre1, Mapre2, Mapre3, Mapt, Marchf1, Marchf11, Marchf2, Marchf3, Marchf4,
Marchf5, Marchf6, Marchf8, Marcks, Mark1, Mark2, Mark4, Mars1, Marveld1, Marveld3, Mas1, Maskbp3, Masp1, Mast1, Mast2, Mast4, Mastl, Mat2a, Mat2b, Matk, Matn1, Matn4, Matr3, Mau2, Mavs,
Max, Mb, Mb21d2, Mbd2, Mbd3, Mbd5, Mbd6, Mbnl1, Mbnl2, Mbnl3, Mboat1, Mboat7, Mbp, Mbtd1, Mbtps1, Mbtps2, Mc1r, Mcc, Mccc1, Mcemp1, Mcf2, Mcf2l, Mcidas, Mcm10, Mcm2,
Mcm3, Mcm3ap, Mcm6, Mcm7, Mcmbp, Mcoln1, Mcoln3, Mcph1, Mcpt1, Mcrip1, Mcrip2, Mcrs1, Mctp1, Mctp2, Mcts1, Mcu, Mcur1, Mdc1, Mdfi, Mdfic, Mdga1, Mdga2, Mdh1, Mdh2, Mdk,
Mdm2, Mdm4, Mdn1, Me1, Me2, Me3, Mea1, Meaf6, Meak7, Mecom, Mecr, Med1, Med12, Med12l, Med13l, Med14, Med16, Med19, Med21, Med22, Med25, Med26, Med27, Med28, Med29,
Med30, Med31, Med4, Med6, Med7, Med8, Med9, Medag, Mef2a, Mef2c, Mef2d, Megf10, Megf11, Megf6, Megf8, Mei4, Meiob, Meiosin, Meis1, Meis2, Meis3, Meltf, Memo1, Men1, Mepce,
Mertk, Mesd, Mest, Met, Metap1, Metap1d, Metap2, Metrn, Metrnl, Mettl14, Mettl15, Mettl17, Mettl2, Mettl21a, Mettl22, Mettl23, Mettl25, Mettl25b, Mettl26, Mettl27, Mettl28, Mettl4, Mettl6, Mettl8, Mex3a,
Mex3b, Mex3d, Mfap1a, Mfap1b, Mfap2, Mfap3, Mfap3l, Mfap5, Mff, Mfhas1, Mfn1, Mfn2, Mfng, Mfsd1, Mfsd11, Mfsd12, Mfsd2a, Mfsd6, Mfsd8, Mga, Mgat1, Mgat4a, Mgat4b, Mgat4c, Mgat4d,
Mgat4f, Mgat5, Mgrn1, Mgst2, Mgst3, Mia2, Mia3, Mib1, Mib2, Mical1, Mical2, Mical3, Micall1, Micall2, Micos10, Micos13, Micu1, Micu2, Micu3, Mid1, Mid1ip1, Mid2, Mideas, Midn, Mief1
